Organism: Homo sapiens
Source: miEAA, miRWalk GO mature

microRNAs (33):
hsa-miR-99a-5p hsa-miR-100-5p hsa-miR-324-3p hsa-miR-26a-5p hsa-miR-215-5p hsa-miR-10a-5p hsa-miR-155-5p hsa-miR-16-5p hsa-miR-615-3p hsa-miR-328-3p hsa-miR-1301-3p hsa-miR-30a-5p hsa-miR-760 hsa-miR-365a-3p hsa-miR-18a-3p hsa-miR-374a-3p hsa-let-7b-5p hsa-miR-192-5p hsa-miR-124-3p hsa-miR-1-3p hsa-miR-26b-5p hsa-miR-122-5p hsa-miR-186-5p hsa-miR-484 hsa-miR-423-3p
hsa-miR-33a-5p hsa-miR-30d-5p hsa-miR-98-5p hsa-miR-132-3p hsa-miR-342-3p hsa-miR-15a-5p hsa-miR-1226-3p hsa-miR-17-5p

microRNA set: GO0006363 termination of rna polymerase i transcription
